Gene list: Activation of Kainate Receptors upon glutamate binding
Species: Homo sapiens
Database: Harmonizome dataset Reactome Pathways 2014
Link: http://www.reactome.org/PathwayBrowser/#/R-HSA-451326
Set type: pathway

Genes (30):
GRIK5, GNG11, GNG2, PLCB2, GRIK2, NCALD, GNG7, DLG1, GRIK4, GNG12, GNB1, GNG10, DLG4, GNGT2, GNB5, PLCB1, GNGT1, GNG8, GNG4, PLCB3, GNG13, GNB2, GNG3, GNB4, CALM1,
DLG3, GNB3, GNG5, GRIK1, GRIK3
